Organism: Homo sapiens
Source: Harmonizome dataset CTD Gene-Disease Associations
Set type: disease
Association: gene-disease associations by manual literature curation
Measurement: association by literature curation

Genes (23):
RETN POMC ADIPOQ GABRA2 BDNF OPRM1 LEP NGF DRD2 NPY PRL OPRK1 SLC6A3 CRH OPRD1 GAD1 TH CREB1 TNF FOS PDYN DRD3 TAC1

Gene list: Heroin Dependence
An opiate dependence that involves the continued use of heroin despite problems related to use of the substance. (Human Disease Ontology, DOID_9976)
Link: http://ctdbase.org/detail.go?type=disease&acc=MESH:D006556
